Organism: Aspergillus nidulans FGSC A4
Source: Gene Ontology annotations
Aspect: cellular component
Evidence codes: IBA biological aspect of ancestor; IEA electronic annotation

Genes annotated directly (4):
- ANIA_01229 (putative vesicle transport v-SNARE protein Gos1): is active in, IBA
- ANIA_03841 (putative phosphoinositide phosphatase (Sac1)): located in, IEA
- ANIA_08809 (Hid1 family protein): is active in, IBA
- ANIA_11141 (glucose N-acetyltransferase): is active in, IBA

GO term: Golgi medial cisterna
The middle Golgi cisterna (or cisternae).
Identifier: GO:0005797
Synonyms: Golgi apparatus medial cisterna
Parent terms: is a Golgi cisterna
